Organism: Homo sapiens
Source: ChEA3, ARCHS4 co-expression library
Content: the 300 genes whose expression follows the factor's most closely across public RNA-seq samples

Co-expressed genes (300):
OR51A1P, OR52B2, OR7A18P, HMGB1P46, OR2T34, RBM22P4, OR2T3, C1QTNF12, EIF4EP3, COLQ, TAS1R2, CEACAM16, DDX53, ARMC8, PFN1P8, CCSER1, OTOP2, SIGLEC29P, CNBP, PLSCR5, SOCS5P4, CYCSP52, ARF4P1, PPBPP1, GPR17,
NOL12, UBL7, SETDB2, SINHCAF, ILF2, FABP5P3, SDR39U1, TMX2, MAK16, MRPL50, ZIK1, RPL15, GCC1, MRPL43, SDHCP4, IMPA1, BSPH1, MSRB1P1, HDAC2, ZFP42, MCM3, L1TD1, USP44, RAB39B, SRSF10,
ADCY8, HNRNPA1, MSH2, BID, CCT2, NR6A1, RPL5, YTHDF2, TERF1, DCAF13, APEX1, CRIPTO, HNRNPC, MRPL16, TASOR2, MTF2, RBM22P13, SRP9, PMS2P9, HELLS, RBM4, TFG, SNRNP40, HSPB2, TBCAP2,
MINK1, RSL1D1, PRDM13, VPS35, LDHB, ZNF22, NAE1, PSPH, SERAC1, SRSF7, TIMM23, RAN, SNX5, NUDT11, NSL1, PRAMEF19, MAD2L1, UNG, ZCCHC18, MARS1, COPS2, STXBP6, PNRC2, AK4, CDC42BPB,
EIF1B, VDAC2, DPPA3, NHP2, SNRPN, YEATS4, TSN, ZSCAN5B, NPM1, DPPA3P2, METTL16, SF3A3, ZNF222, POTED, CCT8, DTL, FOXR1, MCM7, H3-3B, BAG4, OIP5, CYP3A54P, NSMCE4A, GMNN, MLH1,
AMT, ABHD17B, SCFD1, DDX47, IDH1, NONO, TPRX1, PRAMEF18, ADSL, SNRPGP20, CENPU, NPTN, USP30, LRP10, COPS3, EPN1, GPBP1, NFIC, PRAMEF15, CAPNS1, ACAT2, ZFAND2A, MGAT4B, INF2, OR5BH1P,
KATNA1, NUCB1, MTBP, DUXA, NAA16, KIF1C, MRPL3, IQUB, XRCC6, PSMA2, RXRA, RETN, ZNF880, HMGB1P12, SNRPB, TPRX2, XRCC5, CA5BP1, TIMCC, RFC4, ZNF300P1, ZNF416, ZBTB4, PRKACA, ZNF723,
RSL24D1, NIBAN2, CCNC, AGPAT3, CDK7, OR6C70, ATP5F1A, RPL9P7, GSTCD, GRINA, GCSHP5, EIF3L, BNIP1, TRIM8, PRPF40A, VRK1, HMGN2, PHC1, DDI2, TLE5, H2AZ1, NUP35, NFE2L1, MPRIP, CPSF6,
SLC16A1, NANOG, MYO1C, JARID2, CDC123, SALL4, TNFRSF1A, EIF3M, EXOSC3, ATP5F1B, RELT, RPP30, TRIM71, NACC2, RMND1, ZNF507, POLR3G, TIMP2, MRPL42, RBM14-RBM4, WBP2, LILRA4, PIP5K1C, ZNF43, YWHAQ,
CDCA7L, FBXO5, MRPL9, ARL6IP6, PAIP1, HSPE1-MOB4, AP5M1, TRMT10C, ACP1, DRG1, PRAMEF4, DNAJC5, ARF3, LAMP1, BTF3L4, LASP1, PRAMEF6, TLN1, ACTL6A, OR7K1P, FAM185A, PRDX2P4, RPF2, PSMA3, PTRHD1,
PSAT1, DHX15, PRAMEF22, TMEM177, CDC7, IL13RA1, IPO11, XRN2, CCT4, VN2R19P, EXOSC8, CDK7P1, RBPMS2, ARHGEF11, CBX1P1, KRT18P32, EIF5, ZNF174, PRDX3, SERF1B, FAM120A, TRAPPC6A, BCCIP, PRPF38A, ABHD12B,
SLC16A3, CCT6A, RPUSD3, AKIRIN1, PLRG1, BRDT, CD151, TTF1, GDF9, PSPC1, PDCL3, MS4A2, AEN, MRM2, PRAMEF25, ADH5, PSPHP1, G3BP1, RPS6KA4, ASF1A, TIMM17B, CD81, AASS, CCDC12, NIF3L1

Transcription factor: ZNF256 (zinc finger protein 256)
